# AEBP1 (AE binding protein 1)

Organism: Homo sapiens
Source: ChEA3, ARCHS4 co-expression library
Content: the 300 genes whose expression follows the factor's most closely across public RNA-seq samples

Co-expressed genes (300):
BGN, COL6A2, PDGFRB, COL16A1, ADGRA2, COL6A1, EMILIN1, MXRA8, MRC2, COL1A1, LAMB2, PCOLCE, TIMP2, MXRA5, THBS2, C1R, FBLN2, MMP2, PODN, LRP1, COL5A1, ANGPTL2, SCARF2, COL1A2, FMOD,
TNS2, SSC5D, LTBP2, NBL1, ISLR, EFEMP2, COL15A1, PRRX1, FKBP10, RCN3, PRELP, LTBP3, KANK2, ADAM33, CD248, SH3PXD2A, C1S, MMP14, SERPINH1, SPARC, SOD3, LOXL1, SLIT3, LTBP4, C1QTNF1,
MFGE8, NFATC4, COL12A1, EHD2, CNOT12, LRRC15, ANTXR1, FSTL1, ADAMTS2, COL6A3, CD81, COL3A1, FBN1, NUCB1, CYBRD1, SLC12A4, EVC, HTRA3, VASN, SORBS3, MRGPRF, CAVIN1, ARHGEF17, FBLN5, COL18A1,
COL10A1, COL4A2, CHPF, MYO1C, SYDE1, CDH11, FNDC1, LAMA4, PTK7, CTSK, TAGLN, MYL9, SKI, NID1, TWIST2, IGFBP7, SELENON, ABL1, C1QTNF5, IGFBP4, ATN1, RRBP1, MEGF6, CPXM2, DDR2,
MMP11, TNC, COL14A1, BMP1, LZTS2, FKBP9, TNS1, NOTCH3, P3H3, PHLDB1, KIRREL1, ZC3H7B, LAMC1, GLIS2, PARVA, CCDC80, ITGB5, PLOD3, NFIX, CPZ, CD151, GAS6, NFIC, ELN, ARFGAP1,
CEMIP, LAMB1, TNRC18, ITGA11, ZCCHC24, MAP3K6, MARVELD1, OLFML2B, FN1, H6PD, CTHRC1, COMP, NDST1, CYTH3, GPC1, NCOR2, TSPAN9, PKD1P1, SNX33, ITGBL1, CIC, PLOD1, PLXNB2, HEG1, LRRC32,
COL5A2, LOXL2, NFE2L1, MFAP4, TMEM119, CHPF2, FBLN1, PLXND1, SDF4, CYGB, SULF1, CLEC3B, SMTN, CRTAP, SNED1, CLCN7, TSPAN4, LOX, ZNF469, INPPL1, CALD1, ZBTB47, TRAM2, POSTN, ZDHHC8,
ECM1, RHBDF1, MAP4, CREB3L1, CSPG4, THY1, VAT1, TGFB1I1, JCAD, CENPB, MYH9, IL1R1, LMF2, MYO1D, HDAC7, PRKCSH, INTS1, CYB5R3, PDLIM7, CDC42BPB, SERPING1, PPP1R12C, ATP8B2, PRRX2, HDLBP,
INF2, PKD1, PXDN, ATP2B4, DAB2IP, SMOC2, PTGIS, ERF, GAS1, SNRNP70, EPAS1, PIP5K1C, CILP, LENG8, ZNF358, ENG, TAOK2, DCHS1, TNXB, DCN, MXRA7, PLAC9, CTIF, PLXNA1, ZBTB4,
PTPN23, AQP1, COPZ2, OSBPL5, CERCAM, RECK, CDC42EP1, ADCY6, APP, VEGFB, MAST2, NID2, TNS3, LAMP1, CLMP, MPRIP, PXDC1, FLNA, SLC38A10, LAMA2, PAMR1, ARHGEF25, PLEKHA4, TPM4, ECM2,
DVL3, UNC5B, ACTN1, ACKR4, TMEM259, SEC61A1, ZSWIM8, COL8A2, FRMD6, MLLT1, RAB3IL1, RAB11FIP5, PTPRM, CSRP1, SCARA3, PRR12, MICALL2, TLN1, LGALS3BP, CKAP4, RAI1, EXT1, AKT1, ABI3BP, THBS3,
DAPK3, PLBD2, TEAD3, NIBAN2, MEGF8, TMEM184B, MYLK, SLC4A2, SLC39A7, TRIM8, GSN, LTBP1, FAM20C, CCN1, TMEM214, ADD1, SYNPO, RRAS, HSPG2, ANXA6, CILP2, BTBD2, GANAB, BCAR1, TBC1D9B
